Organism: Homo sapiens
Source: Probes & Drugs

Targets (31):
- ADRA2A (adrenoceptor alpha 2A): antagonist; biochemical pActivity 5.3
- AMPC: biochemical pActivity 4.35
- CHRM1 (cholinergic receptor muscarinic 1): cellular pActivity 4.55
- DRD1 (dopamine receptor D1): biochemical pActivity 4.82
- GABRA1 (gamma-aminobutyric acid type A receptor subunit alpha1): biochemical pActivity 4.92
- GABRA2 (gamma-aminobutyric acid type A receptor subunit alpha2): biochemical pActivity 4.92
- GABRA3 (gamma-aminobutyric acid type A receptor subunit alpha3): biochemical pActivity 4.92
- GABRA4 (gamma-aminobutyric acid type A receptor subunit alpha4): biochemical pActivity 4.92
- GABRA5 (gamma-aminobutyric acid type A receptor subunit alpha5): biochemical pActivity 4.92
- GABRA6 (gamma-aminobutyric acid type A receptor subunit alpha6): biochemical pActivity 4.92
- GABRB1 (gamma-aminobutyric acid type A receptor subunit beta1): biochemical pActivity 4.92
- GABRB2 (gamma-aminobutyric acid type A receptor subunit beta2): biochemical pActivity 4.92
- GABRB3 (gamma-aminobutyric acid type A receptor subunit beta3): biochemical pActivity 4.92
- GABRD (gamma-aminobutyric acid type A receptor subunit delta): biochemical pActivity 4.92
- GABRE (gamma-aminobutyric acid type A receptor subunit epsilon): biochemical pActivity 4.92
- GABRG1 (gamma-aminobutyric acid type A receptor subunit gamma1): biochemical pActivity 4.92
- GABRG2 (gamma-aminobutyric acid type A receptor subunit gamma2): biochemical pActivity 4.92
- GABRG3 (gamma-aminobutyric acid type A receptor subunit gamma3): biochemical pActivity 4.92
- GABRP (gamma-aminobutyric acid type A receptor subunit pi): biochemical pActivity 4.92
- GABRQ (gamma-aminobutyric acid type A receptor subunit theta): biochemical pActivity 4.92
- HTR1A (5-hydroxytryptamine receptor 1A): antagonist; biochemical pActivity 5.74
- KCNH2 (potassium voltage-gated channel subfamily H member 2): biochemical pActivity 5.0
- MAOA (monoamine oxidase A): inhibitor, antagonist; biochemical pActivity 6.67
- RORC (RAR related orphan receptor C): biochemical pActivity 5.7
- SLC6A2 (solute carrier family 6 member 2): biochemical pActivity 4.73
- SLC6A3 (solute carrier family 6 member 3): biochemical pActivity 4.69
- SLC6A4 (solute carrier family 6 member 4): biochemical pActivity 5.07
- TEAD1 (TEA domain transcription factor 1): biochemical pActivity 4.92; cellular pActivity 4.4
- TEAD2 (TEA domain transcription factor 2): cellular pActivity 4.48
- TEAD3 (TEA domain transcription factor 3): cellular pActivity 4.36
- TEAD4 (TEA domain transcription factor 4): cellular pActivity 4.44

Compound: PIRLINDOLE
